Organism: Homo sapiens
Source: Harmonizome dataset CCLE Cell Line Proteomics
Set type: cell line
Association: gene-cell line associations by differential expression of genes across cell lines
Measurement: protein expression by mass spectrometry

Genes (291):
FAM193A, ICE1, YIF1A, BTRC, PLA2G12A, GNAO1, SAMSN1, APAF1, ZNF827, WIPI1, CHSY1, REPS2, ZC3H6, TNIP1, GPR107, CUTA, COX6B1, RAB9B, CEP170, NUDCD2, RNF169, KBTBD11, NFKBIE, PHLDA3, RASSF8,
ZNF22, SH3RF1, JUN, PITX1, SPPL2B, HCRTR1, DCBLD1, FBXL19, NAP1L4, AIMP1, NRBP2, OXNAD1, SVBP, CLPB, GAS7, YTHDF1, MAP3K4, MZT1, PLXNB3, CHMP4A, MGP, CAPN7, RAB3IL1, TXNRD3, POLA2,
PROS1, GPRIN1, C1orf122, STEAP2, RPS11, PLXNA1, PLEKHM2, NXN, PTPN13, CCAR1, MSH6, FMNL1, ATG12, PPT2, WDR75, ARHGEF10, HNF1A, EIF2AK2, PEX19, RRP8, SLC2A6, ZC3H15, LRSAM1, PTK2B, GEMIN5,
SELENOO, GNA11, ITGB3, PPP2R2B, DPEP1, MGMT, SLC30A6, CTNNBL1, RARS1, MTMR14, ETNK1, MRPL43, CEP135, UBE2D4, DLG1, LIMK2, MED17, NOP14, MANEAL, PORCN, ABRACL, ALCAM, TPM1, NISCH, IFT172,
DNMT1, PPME1, ZWILCH, CPEB3, PBX2P1, F13A1, CEP83, NUDT14, BRD8, GLA, OGT, TOM1, U2AF1, MAP4, PGM3, HNRNPF, MYG1, BORCS5, ZFPM1, TUBB2A, P3H3, GNA12, MSRB3, RNF7, HNRNPH1,
UAP1L1, L3MBTL3, PLG, SH3BGRL, CNBP, NR2F2, SLC38A2, ERGIC1, RNMT, TRIM41, NR3C1, MYO1G, LPXN, DHRS2, AKT3, RNF31, KIF2C, NFKBIL1, MRPL17, ARFGAP3, UFL1, CIAO2A, VRK1, PPFIA1, RTF2,
PNN, ABLIM3, UGT1A10, NACA4P, MAP4K4, GCAT, ATG2A, SART1, ELMO1, COPG2, RNF20, AGO1, RAVER2, DNMT3B, MTCL2, POLR3GL, CSTF3, WDR35, CFL2, TPD52, IFT27, MYL6, UPF3A, EHBP1L1, BUB3,
MYO6, RPL10A, TP53BP2, GPX3, DDX19B, RASSF2, TANGO2, EML2, AP3S1, PTPN9, VPS54, IRAK1, NUDT16, EPHX2, APOBEC3D, TMEM131L, IGF1R, PSMA2, FPGT, ACAT1, TPM3, CIC, DPCD, PURG, KDM4B,
ATXN7L1, RABL2B, CD99L2, DOCK8, ATP5PB, SERPINI1, TNKS, AGPS, ECT2, ART4, NCOA2, TRMT2B, PHF6, GMFG, BSG, SDR16C5, ZNF629, SYS1, PLRG1, PALM, EXOSC1, SMG6, MICA, TIMM17A, RTN1,
GEMIN7, CSNK2A2, NAAA, ADRM1, LDLRAP1, COL2A1, PSMG4, WAC, CYP1B1, NSMAF, NAGPA, RHBDD3, MRPL53, MUS81, KTI12, CACNA2D1, MAD1L1, NEK4, B4GALT3, NR5A1, DUSP23, ZBED1, SMS, KIF5A, TSC22D1,
TMEM248, TCEA3, ZNF385A, NECAP2, UPF3B, TRMT10A, ZNF608, LASP1, AMACR, YIPF1, SNX33, SKP1, MPI, RABEP2, STARD3, GOLGA3, BCAS3, POFUT4, HPS4, AK1, CENPE, SLC44A2, SMURF2, HEXIM1, TMF1,
METTL1, RAB3GAP2, LIMS1, LDHD, NT5DC1, GALNT10, EIF3G, MEAK7, FNBP4, SF3A2, PYCR1, AFDN, SNRPD2, NUDT2, STX8, NOS1AP

Set: LUDLU1_LUNG
Lung Squamous Cell Carcinoma cell line (Cancer Cell Line Encyclopedia)
Link: https://depmap.org/portal/cell_line/LUDLU1_LUNG
